Organism: Aspergillus nidulans FGSC A4
Source: Gene Ontology annotations
Aspect: biological process
Evidence codes: IBA biological aspect of ancestor

Genes annotated directly (1):
- ANIA_01188 (U2 snRNP complex subunit CUS2): involved in, IBA

GO term: protein localization to site of double-strand break
Any process in which a protein is transported to, or maintained at, a region of a chromosome at which a DNA double-strand break has occurred.
Identifier: GO:1990166
Synonyms: protein localisation to site of double-strand break; protein localization to double-strand break site; protein localization to site of DSB
Parent terms: is a protein localization to chromosome
